Organism: Homo sapiens
Source: Rat Genome Database disease ontology annotations
Evidence codes: IAGP association of genotype and phenotype

Genes annotated directly (2):
- PC (pyruvate carboxylase): IAGP from ClinVar PMID:12112657
- PROC (protein C, inactivator of coagulation factors Va and VIIIa): IAGP from ClinVar; IAGP from OMIM; IAGP from ClinVar PMID:1301954; 7 more

Disease: autosomal recessive thrombophilia due to protein C deficiency
A protein C deficiency characterized by typically early onset of venous thrombosis although in some cases it may have a milder, later onset that has material basis in homozygous or compound heterozygous mutation in the PROC gene on chromosome 2q14.3.
Identifier: DOID:0111904
Synonyms: hereditary thrombophilia due to protein C deficiency, autosomal recessive; PROC deficiency, autosomal recessive; protein C deficiency, autosomal recessive; THPH4
Parent terms: is a autosomal recessive disease; is a Congenital Thrombotic Disease, due to Protein C Deficiency
